Transcription factor: elt-3 (Transcription factor elt-3)
Species: Caenorhabditis elegans
Database: TransmiR v3, ChIP-seq

Level 1: binding at a predicted promoter (12):
cel-mir-4929, cel-mir-246, cel-mir-74, cel-mir-239a, cel-mir-2221, cel-mir-5549, cel-mir-249, cel-mir-269, cel-mir-354, cel-mir-4805, cel-mir-356a, cel-mir-73

Level 2: binding at a promoter supported by high-throughput data (2):
- cel-mir-79
- cel-mir-47
